# energy derivation by oxidation of organic compounds (GO:0015980)

Organism: Homo sapiens
Source: miEAA, GO Annotations indirect mature

microRNAs (5):
- hsa-miR-124-3p
- hsa-miR-31-3p
- hsa-miR-335-5p
- hsa-miR-1-3p
- hsa-miR-615-3p
